# gga-miR-7438-3p

Organism: Gallus gallus
Source: miRDB v6.0
Method: targets predicted by MirTarget, scored from 50 to 100; a score above 80 is most likely real

Predicted targets, score 80 to 90 (30):
ACSBG1, ATVR1, CA10, CLCN1, DENND5B, EPB41L4A, FABP5, FAM126B, FAM169A, HEBP2, HMBS, HMGB1, MYH11, PDGFRL, PDSS1, POFUT2, PTGR2, PTP4A1, PYGB, RC3H2, REEP5, RGS20, RTFDC1, SLC16A6, STAC,
TCF7L2, TMTC4, TNPO1, TTC39B, XIRP1

Predicted targets, score 90 to 100 (3):
- XPO1 (exportin 1)
- LIFR (LIF receptor subunit alpha)
- VTI1A (vesicle transport through interaction with t-SNAREs 1A)

Transcript models since retired from RefSeq, score 80 or more (20):
XM_015278509 XM_015279986 XM_015285631 XM_015285640 XM_015287068 XM_015287073 XM_015288548 XM_015288554 XM_015288555 XM_015288556 XM_015289465 XM_015289467 XM_015289468 XM_015290127 XM_015290131 XM_015290132 XM_015290133 XM_015290134 XM_015294037 XM_415687
